# keratinocyte development

Organism: Mus musculus
Source: Gene Ontology annotations
Aspect: biological process
Evidence codes: IEA electronic annotation; IGI genetic interaction; IMP mutant phenotype; ISO sequence orthology; ISS sequence or structural similarity

The process whose specific outcome is the progression of a keratinocyte over time, from its formation to the mature structure.

Genes annotated directly (15):
- Bcl11b (B cell leukemia/lymphoma 11B): acts upstream of or within, IMP (occurs in integumental system; results in development of keratinocyte) PMID:19092943
- Flnb (filamin, beta): acts upstream of or within, IMP PMID:24012369
- Kdf1 (keratinocyte differentiation factor 1): acts upstream of or within, IGI with Sfn (results in development of granular cell of epidermis; results in development of skin) PMID:24075906; IMP (results in development of granular cell of epidermis; results in development of skin) PMID:24075906 | involved in, IEA
- Plec (plectin): involved in, IMP (part of skin development) PMID:17606998
- Tfap2c (transcription factor AP-2, gamma): acts upstream of or within, IGI with Tfap2a (occurs in epidermis spinous layer; results in development of keratinocyte) PMID:18824566; IGI with Tfap2a (occurs in epidermis granular layer; results in development of keratinocyte) PMID:18824566; IGI with Tfap2a (occurs in epidermis cornified layer; results in development of keratinocyte) PMID:18824566
- Ift27 (intraflagellar transport 27): involved in, IMP (occurs in hair follicular keratinocyte; occurs in skin) PMID:26023097
- Sfn (stratifin): acts upstream of or within, IGI with Kdf1 (results in development of granular cell of epidermis; results in development of skin) PMID:24075906
- Krt10 (keratin 10): acts upstream of or within, IGI with Krt2 (occurs in pinna) PMID:24751727; IGI with Krt2 (occurs in epidermis suprabasal layer) PMID:24751727
- Ift74 (intraflagellar transport 74): acts upstream of or within, IMP (results in development of keratinocyte) PMID:21703454
- Exph5 (exophilin 5): involved in, ISS; IEA; ISO
- Krt2 (keratin 2): acts upstream of or within, IMP (occurs in pinna) PMID:24751727; IMP (occurs in epidermis suprabasal layer) PMID:24751727
- Ift22 (intraflagellar transport 22): involved in, IMP (occurs in hair follicular keratinocyte; occurs in skin) PMID:26023097
- Fosl2 (fos-like antigen 2): acts upstream of or within, IMP PMID:25547114
- Tfap2a (transcription factor AP-2, alpha): acts upstream of or within, IGI with Tfap2c (occurs in epidermis spinous layer; results in development of keratinocyte) PMID:18824566; IGI with Tfap2c (occurs in epidermis granular layer; results in development of keratinocyte) PMID:18824566; IGI with Tfap2c (occurs in epidermis cornified layer; results in development of keratinocyte) PMID:18824566
- Palld (palladin, cytoskeletal associated protein): acts upstream of or within, IMP PMID:24012369

Further genes annotated to more specific terms (4):
- Abca12 (ATP-binding cassette, sub-family A member 12)
- Cdsn (corneodesmosin)
- Dnase1l2 (deoxyribonuclease 1-like 2)
- Psap (prosaposin)

Identifier: GO:0003334
Parent terms: is a epithelial cell development; part of keratinocyte differentiation
Child terms with annotated genes: corneocyte development (4)
